regulation of mitotic spindle elongation
Candida dubliniensis CD36, Gene Ontology annotations

Any process that modulates the frequency, rate or extent of the cell cycle process in which the distance is lengthened between poles of the mitotic spindle.

Identifier: GO:0032888
Parent terms: is a regulation of spindle elongation; part of regulation of mitotic sister chromatid segregation
Regulates: regulates mitotic spindle elongation
Child terms with annotated genes: regulation of mitotic spindle elongation (spindle phase three) (1); negative regulation of mitotic spindle elongation (1); positive regulation of mitotic spindle elongation (2)
Aspect: biological process
Evidence codes: IEA electronic annotation

Genes annotated directly (1):
- CD36_72430 (Ran guanyl-nucleotide exchange factor): acts upstream of or within, IEA

Further genes annotated to more specific terms (4):
DBF2 CDC14 CDC28 AFL1
